Organism: Homo sapiens
Source: Harmonizome dataset GO Biological Process Annotations 2023
Set type: biological process
Association: gene-biological process associations from curated gene annotations
Measurement: association by literature curation

Genes (9):
NAMPT, NADSYN1, NMNAT2, HAAO, QPRT, KYNU, NADK, NMNAT1, NMNAT3

Set: nicotinamide nucleotide biosynthetic process
The chemical reactions and pathways resulting in the formation of nicotinamide nucleotides, any nucleotide that contains combined nicotinamide. (Gene Ontology, GO_0019359)
Link: http://amigo.geneontology.org/amigo/term/GO_0019359
